naf
Homo sapiens, Harmonizome dataset GeneRIF Biological Term Annotations

Set type: biological term
Association: gene-biological term associations from literature-supported statements describing functions of genes
Measurement: association by literature curation

Genes (8):
SMAD9, IL6, SMAD5, BRCA2, SMAD3, BRCA1, FOS, CCL2
